microRNA set: hemopoiesis
Species: Homo sapiens
Database: miEAA, miRPathDB GO Biological process mature

microRNAs (77):
- hsa-miR-21-5p
- hsa-miR-200b-3p
- hsa-miR-196b-5p
- hsa-miR-181a-5p
- hsa-miR-186-5p
- hsa-miR-27a-3p
- hsa-miR-106b-5p
- hsa-miR-130a-3p
- hsa-miR-223-3p
- hsa-miR-518c-3p
- hsa-miR-548at-5p
- hsa-miR-29b-1-5p
- hsa-miR-652-3p
- hsa-miR-302b-5p
- hsa-miR-29c-3p
- hsa-miR-17-5p
- hsa-miR-1-3p
- hsa-miR-494-3p
- hsa-miR-148a-3p
- hsa-miR-218-5p
- hsa-miR-153-3p
- hsa-miR-624-3p
- hsa-miR-93-5p
- hsa-miR-9-5p
- hsa-miR-34c-5p
- hsa-miR-29b-3p
- hsa-miR-210-3p
- hsa-miR-19a-3p
- hsa-miR-139-5p
- hsa-miR-10b-5p
- hsa-miR-128-3p
- hsa-miR-449a
- hsa-miR-18a-5p
- hsa-miR-331-3p
- hsa-miR-23b-3p
- hsa-miR-106a-5p
- hsa-miR-146a-5p
- hsa-miR-582-5p
- hsa-miR-101-3p
- hsa-miR-302d-5p
- hsa-miR-4790-5p
- hsa-miR-200a-3p
- hsa-miR-183-5p
- hsa-miR-451a
- hsa-miR-29a-3p
- hsa-miR-205-5p
- hsa-miR-1181
- hsa-miR-125b-5p
- hsa-miR-152-3p
- hsa-miR-92a-1-5p
- hsa-miR-429
- hsa-miR-135a-5p
- hsa-miR-126-3p
- hsa-miR-135b-5p
- hsa-miR-150-3p
- hsa-miR-410-3p
- hsa-miR-133b
- hsa-miR-214-3p
- hsa-miR-518a-3p
- hsa-miR-125a-5p
- hsa-miR-20a-5p
- hsa-miR-378a-3p
- hsa-miR-145-5p
- hsa-miR-199a-5p
- hsa-miR-34b-5p
- hsa-miR-92a-3p
- hsa-miR-320c
- hsa-miR-182-5p
- hsa-miR-133a-3p
- hsa-miR-221-3p
- hsa-miR-15a-5p
- hsa-miR-22-3p
- hsa-miR-155-5p
- hsa-miR-130b-3p
- hsa-miR-34a-5p
- hsa-miR-200c-3p
- hsa-miR-27b-3p
